# aerobic electron transport chain

Organism: Candida albicans SC5314
Source: Gene Ontology annotations
Aspect: biological process
Evidence codes: IBA biological aspect of ancestor

A process in which a series of electron carriers operate together to transfer electrons from donors such as NADH and FADH2 to oxygen to generate a transmembrane electrochemical gradient.

Genes annotated directly (1):
- YMX6 (Ymx6p): involved in, IBA

Further genes annotated to more specific terms (43):
CAALFM_C101630WA, CAALFM_C103940WA, CAALFM_C108610CA, CAALFM_C108690WA, CAALFM_C109020WA, CAALFM_C201690WA, CAALFM_C208650WA, CAALFM_C301540WA, CAALFM_C602740WA, CAALFM_C604250WA, CAALFM_C703880CA, CAALFM_CR02620CA, COB, COX1, COX13, COX2, COX3a, COX3b, COX4, COX5, COX6, COX8, COX9, CYC1, CYT1,
NAD1, NAD2, NAD3, NAD4, NAD4L, NAD5, NAD6, NUC2, QCR10, QCR2, QCR6, QCR7, QCR8, QCR9, RIP1, SDH1, SDH12, SDH4

Identifier: GO:0019646
Parent terms: is a aerobic respiration; is a respiratory electron transport chain; part of oxidative phosphorylation
Child terms with annotated genes: mitochondrial electron transport, NADH to ubiquinone (13); mitochondrial electron transport, succinate to ubiquinone (6); mitochondrial electron transport, ubiquinol to cytochrome c (10); mitochondrial electron transport, cytochrome c to oxygen (15)
